Organism: Drosophila melanogaster
Source: UniBind robust binding sites (part 1 of 2)
Method: ChIP-seq peaks with a well-placed motif match, within 500 bases of a transcription start site

Genes with a site, most supported first (3988):
CG3164, kis, Glyp, CG4267, dpp, E23, Thor, for, capu, Naprt, Traf4, Msp300, tkv, CG9171, rau, milt, Tep2, Snoo, tai, Samuel, bun, nub, Vha68-2, elB, lncRNA:CR44733,
osp, PRL-1, CG46309, CG31808, ham, lncRNA:CR44904, brat, Pax, Alp12, CG13085, sky, step, Src42A, Pld, Spn42De, Tsp42Ef, Tsp42Ej, lbm, Dscam1, lncRNA:CR44444, M7BP, Gdap2, CG46385, Pkn, wun,
gem, CG46319, CAP, CG11825, Galphao, asRNA:CR45134, shn, Dh44-R2, GLS, lncRNA:CR44206, Nadk1a, tei, shot, AGO1, scb, Trpm, mrj, Hmgs, Syn2, GstS1, mbl, lolal, Dgp-1, sbb, GEFmeso,
hts, CG10543, Treh, Fkbp14, Fili, a, px, dnr1, apt, Cyp9c1, GstE12, CG32264, Rac2, Pdp1, Sarm, dally, Hsp22, CG42673, CG33947, CG46439, Iyd, scyl, Mob2, CG11658, CG5946,
Sema5c, CG10660, lncRNA:CR45681, CG42709, Rgl, nuf, bbg, Plp, CG5151, CG9674, Oatp74D, CG7460, Cat, Indy, Dysb, wnd, CG42637, Gyc76C, CG42674, BNIP3, Rcd2, asRNA:CR46484, olf413, Ten-m, lncRNA:CR45962,
CG12768, CG31523, tacc, corto, Hph, lncRNA:CR45793, lap, CG2747, CAHbeta, neur, pum, mura, Glut4EF, tws, Best1, Cad86C, KP78b, KP78a, Jupiter, CG42327, l(3)neo38, Ace, Elp6, CG12402, smp-30,
jvl, Tm1, pnr, cher, cpo, F{}1382, wrd, FBgn0264751, fru, fray, Mekk1, Hs6st, SNF4Agamma, cnc, CG31145, Kal1, REPTOR, mld, atl, Wsck, Cad96Ca, msi, gro, Ald1, tx,
mrt, CG5611, Mtl, Ptp99A, sima, PH4alphaEFB, tmod, CG2246, zfh1, Rift, boi, sgg, Myc, lncRNA:CR44999, peb, Ubi-p5E, lncRNA:CR45530, CG3842, CG43736, ogre, Inx2, Sxl, Cph, orion, fs(1)h,
Trf2, Hexo2, Moe, mei-P26, alpha-Man-Ia, spri, sesB, dlg1, Amun, Karl, Hsc70-3, CG32645, NFAT, NetA, Chsy, sd, Chc, CrebB, Nt5b, Pfrx, Cyp6v1, asRNA:CR45466, bves, galectin, Sam-S,
CG4297, Gsc, CG17646, FASN1, bowl, Reph, tutl, Rtnl1, bchs, chic, Cpr, Galt, Pvf2, RapGAP1, CG7231, raw, Trx2, CG31710, bru2, vir-1, lncRNA:CR31840, lncRNA:CR44867, Idgf3, CG5953, CG10283,
Polr1D, dnt, Dap160, mir-9374, FBtr0445490_df_nrg, tsh, Tsp42Ea, CG30159, Gadd45, wech, CG43341, Rdh1, INE-1{}3072, Dgk, pnut, lncRNA:CR44276, pdm3, ced-6, Mef2, 14-3-3zeta, lncRNA:CR46322, Hdc, lncRNA:CR45265, sprt, inv,
en, otk, CG42663, sca, ttv, CG42524, Zasp52, clu, l(2)k01209, Smurf, CG6424, CG14502, imd, Ntan1, edl, hppy, Rgk1, CG9416, sm, 18w, HmgD, Synj, Liprin-gamma, CG13506, Ppa,
lncRNA:CR44762, lncRNA:CR44763, Pde8, bs, asRNA:bsAS, Reg-5, asRNA:CR43257, Pdk1, Pcyt1, PAN3, CG14995, Cln7, smid, SMSr, CG32369, bip1, CG7565, Gug, Slc45-1, aay, CG44838, path, fry, chrb, CycA,
mirr, stv, ome, mnd, asRNA:CR45396, CrebA, Phs, Galphaf, CG3764, blot, CG7408, Eip75B, lncRNA:CR45392, nkd, Ac76E, trbl, CG13252, fng, CG10512, Targ1, Targ2, rgn, jim, lncRNA:CR45758, Sfxn1-3,
INE-1{}3795, asRNA:CR43629, lncRNA:CR44933, Alh, alpha-Est10, Poxm, drn, FER, ps, RhoL, Ras85D, Rlb1, CG9399, sea, CG18549, Men, E5, rdx, foxo, trx, glob1, msps, gish, sr, Ppcs,
bnl, Syp, AnxB9, lbl, lbe, CG6656, Irk1, CG11791, Fur1, jigr1, LpR2, mino, lncRNA:CR45566, larp, CG1907, CG31038, Ptx1, Map205, 1360{}5479, CG32813, prage, moody, Tirant{}24, trol, egh,
CG32795, dnc, CG12730, asRNA:CR45518, CG15771, pod1, lawc, Trf4-1, Nost, Ptpmeg2, CG15211, Tirant{}5840, Chpf, MFS10, Bcat, CG1998, Nna1, mamo, lncRNA:CR44655, HDAC6, CG9114, sog, Tob, Pp2B-14D, Bx,
RhoGAP18B, dome, Hers, CG32512, 1360{}3688, ush, asRNA:CR44114, Rab5, daw, sob, CG10019, mid, Lam, CG11034, Gpdh1, Kdm5, CG13995, CG9547, CG5973, pes, Glyat, Akap200, numb, Trp1, kek1,
mol, heix, CG17328, dac, grp, Tep4, Hr38, CG42238, 1360{}4178, 1360{}493, F{}2237, CG2201, Df31, INE-1{}2262, Vha16-1, HMS-Beagle{}3102, Lpin, Myd88, l(2)03659, dap, CG12744, peo, Pka-R2, Hr3, CG46321,
tou, CG9003, snoRNA:Me28S-A1322, Psc, drk, mars, CG6191, CG45088, CG6329, CG6357, Dek, MESR4, CG46315, Dp1, CG15099, Toll-7, tapas, CG10527, Pu, Sdc, CG10433, ari-2, dve, CG3788, mRpL43,
CG30183, CG4612, Brca2, CG2211, CG13917, CG33523, BS{}933, MCU, sgl, Fhos, bol, PGRP-LA, PGRP-LC, CG42671, D, fz, Gbs-70E, sff, Hip14, dsx-c73A, kud, Zcchc7, Ilp8, lncRNA:CR45756, Rbp6,
Eip74EF, geko, ftz-f1, ZnT77C, CG32425, kni, skd, CG14450, CG11367, Mes2, mir-9388, FBtr0445496_df_nrg, FBtr0445497_df_nrg, eIF3a, CG1074, CG31522, mtd, Pak, Dfd, lncRNA:CR45899, CG8036, Ak3, Ugt302C1, mthl5, mfas,
svp, flfl, tal-1A, tal-2A, tal-3A, tal-AA, Set8, alt, sqz, Dys, Mvl, lncRNA:CR44178, lncRNA:CR44265, InR, loco, CG10365, KrT95D, Orct2, CG31098, plum, CG14253, Gfat2, Dr, CG34347, 1360{}4082,
svr, elav, lncRNA:enrr, Hmt4-20, CG3638, CG4199, Rtca, asRNA:CR44382, wapl, Ilp6, Syx4, N, OtopLc, asRNA:CR45520, lin-52, CG42240, dx, rdgA, AP-1gamma, lz, mgl, nej, btd, CG2889, nocte,
Kap3, Gs2, rudhira, Sec16, Flo2, disco-r, CG9921, Dsp1, chas, unc-4, ari-1, upd2, CG7884, out, Abca3, slgA, fog, Plc21C, lncRNA:CR46258, Ets21C, aru, erm, aop, CG9663, drm,
Oscillin, 297{}323, Bsg, Btk, Hnf4, gcm2, JhI-21, RpL7-like, CG34164, CG43051, snoRNA:CG43051-a, pdm2, CG9932, CLIP-190, lncRNA:CR44409, CG17321, CG34136, tio, lncRNA:CR33987, INE-1{}5624, jing, Drat, RyR, wun2, asRNA:CR45281,
CG33474, psq, CG33144, CG9062, CG13220, Tret1-1, lncRNA:CR46336, Su(z)2, fl(2)d, Prosap, Kank, CG30089, Dg, asRNA:CR43898, mthl3, olf186-M, HnRNP-K, ktub, LBR, CG34370, Sesn, CG46429, Usp15-31, CG2765, gsb-n,
klar, CG13895, tRNA:Ile-TAT-1-1, CG13907, mwh, Svil, CG1146, msn, Tet, BtbVII, Larp4B, sty, Eip63E, wit, shep, exex, Hsp26, eIF4E1, Aps, Dyro, caup, nebu, mop, Tom, lncRNA:marge,
lncRNA:CR43973, Lmpt, Exn, Ndfip, Krn, CG5577, asRNA:CR45175, fz2, fal, asRNA:CR46048, ebd2, croc, TfAP-2, ctrip, Rga, cas, lncRNA:CR45559, pyd3, tRNA:Tyr-GTA-1-8, D1, Fmr1, GstD1, Hsp70Ba, Droj2, side-IV,
NK7.1, l(3)L1231, Meltrin, AdamTS-A, abd-A, Dad, CG43102, PKD, S2{}1385, CG6231, Naam, Ire1, Orp8, aus, glec, how, CG46310, pnt, Rox8, CG17786, CG31436, E(spl)mbeta-HLH, E(spl)m7-HLH, grass, wdb,
rdog, ttk, AMPKalpha, CG3719, D2hgdh, Mct1, ec, Fas2, bi, SK, jockey{}60, lncRNA:CR45517, IntS6, lncRNA:CR45668, mab-21, lncRNA:CR44499, CG11700, ct, oc, CG17754, Imp, mir-9377, FBtr0445484_df_nrg, FBtr0445485_df_nrg, lncRNA:CR44619,
Paics, CG11151, asRNA:CR43833, Prp5, CG4928, upd3, Pvf1, CG14223, bbx, lncRNA:CR44218, chinmo, Eno, papi, ine, Spn27A, Ndae1, SLC5A11, lncRNA:CR44120, grk, salm, CG6785, CG31729, noc, cact, Tpr2,
Dif, Arpc2, Max{}5289, CG42748, CG40006, EcR, pk, lncRNA:CR45280, blow, ACC, ptc, CG1888, magu, Prip, ths, CG4630, mam, CG8547, CR10102, Arc2, L, mspo, chn, Arf6, Gpo1,
spin, Topors, CG10737, CG8929, Act57B, Egfr, CG30289, babos, pita, zip, lncRNA:CR45805, ebd1, Aplip1, Ptp61F, Rap1, CG5704, CG2162, CG43074, ens, ImpL2, CG46460, Cip4, Con, melt, CG43693,
GlcAT-P, Plod, app, eyg, lncRNA:CR32111, caps, CG17364, CG3919, lncRNA:CR45233, fax, Dab, Gbs-76A, Su(Tpl), asRNA:CR43889, siz, ko, Cr1a{}1081, M6, Syn1, CG7458, INE-1{}2152, Nmdar1, CG43845, Rm62, Dmtn,
Scr, puc, CG16779, lncRNA:CR43459, cu, fabp, Csk, GstD3, red, Pde6, lncRNA:CR46153, CG7530, htl, Delta, tRNA:Thr-AGT-1-7, cic, snoRNA:Psi18S-301, E2f1, 1360{}1814, klg, CG4467, CG33111, eIF4G2, ash2, danr,
lncRNA:CR46098, mir-279, FBtr0472724_df_nrg, Fer2LCH, kek6, lncRNA:CR45565, INE-1{}2747, ewg, CG32816, INE-1{}4807, asRNA:CR44892, Hr4, ph-p, Tsp5D, sqh, pigs, brk, Dok, sws, sn, sdt, Sptr, Met, CG1806, Ten-a,
hwt, HDAC4, NetB, RpS19a, RhoGAP15B, CG5004, CG43658, RhoGAPp190, S6KL, rictor, Cdc42, Abcd3, pico, ex, lncRNA:CR46259, insv, GATE{}4951, toc, Drgx, bark, slp2, snsl, eya, Dpp10, lncRNA:CR44825,
LKRSDH, Piezo, CG7778, GlcAT-S, zf30C, salr, lncRNA:CR46454, lncRNA:CR42746, X{}357, Sirt1, DnaJ-H, Rab14, Su(H), Gli, Cyt-c-d, tj, H{}1612, Mondo, crc, CG46314, 1360{}1586, 1360{}1590, 1360{}6335, ap, 1360{}709,
Spn42Da, Coq9, CG30496, Nop17l, Mal-A5, 412{}3557, Acsl, gcl, snoRNA:gcl-a, lola, Sin3A, lncRNA:CR30055, CG13148, Dp, ATP8A, fus, asRNA:CR45143, lncRNA:CR43650, CG15611, grh, fj, MFS14, CG15117, ena, dpr1,
twz, Swim, wdp, GrlHz, kcc, CG3376, Fatp3, mir-4985, FBtr0309661_df_nrg, FBtr0309662_df_nrg, gsb, lncRNA:CR42719, hng3, bab2, CG13921, CG13937, Tmhs, kst, Rdh, RhoGEF64C, Cyt-c1, CG10479, Ldh, lncRNA:CR44522, smg,
Argk1, CG32066, SCaMC, ara, CG12355, comm2, Diap1, rpr, Papss, kug, lncRNA:CR44679, rdgC, CG42724, rn, dsx, lncRNA:CR44331, CR18228, 1360{}2276, cwo, Sodh2, Mrp4, lncRNA:CR45595, Dic1, lncRNA:CR45911, cv-d,
Abd-B, Octalpha2R, Mrp5, tin, Eip93F, CG7029, lncRNA:CR43654, CG43116, betaTub97EF, snu, kay, CG11498, Gycbeta100B, stops, heph, 1360{}1508, kirre, Mnt, Tlk, spoon, cv, CG3097, CG4766, lncRNA:CR44498, bou,
asRNA:CR45620, CG10962, Hex-A, CG32687, Prp16, CG9503, pdgy, CG9095, Scamp, PGRP-LE, disco, rngo, Arp2, r, Rip11, Cyp18a1, G5A{}5651, lncRNA:CR44885, AP-2alpha, Pino, CG15431, smal, Ddr, CG14275, CG31886,
CG13124, H{}2473, esg, beat-Ia, Idgf2, mdy, CG31676, INE-1{}2257, INE-1{}4892, GATE{}1713, H{}1785, CG15236, asRNA:CR45108, lig, Cyp4e2, Cyp6a13, CG8586, CG8738, FBtr0304459_df_nrg, wde, luna, CG17574, Shrm, LamC, Cyp6a9,
Lap1, Stacl, CG8180, Sema2b, RpLP2, CG5065, CG14478, Sema1b, Dhit, CG34386, 5-HT1A, rib, shg, Lapsyn, Mtmr6, Dcp-1, mdg1{}885, stet, lncRNA:CR43626, CG12605, scrt, ago, CG11357, lin-28, sif,
syd, CG43163, CG6765, rhea, Doc3, Doc2, Hsp27, JIL-1, CG14132, CG11597, Sox21a, FucTA, INE-1{}3330, MsrA, Notum, CG13046, roq, Tsp74F, skl, Mkp3, SREBP, lncRNA:CR43878, INE-1{}2594, 297{}2656, SPoCk,
S{}5868, 1360{}5892, lncRNA:CR44317, INE-1{}5230, CG31559, lncRNA:CR45915, alpha-Est2, alpha-Est3, PolI, asRNA:CR45549, hb, CG8420, GstZ2, PGRP-LB, G5{}1291, CG12213, GC1, CG7381, kibra, tara, Ubx, Rim, CG34283, 1360{}4813, Xrp1,
Nlg4, mir-998, FBtr0304322_df_nrg, FBtr0472814_df_nrg, asRNA:CR46055, CASK, PyK, wake, CG31140, Esyt2, tnc, XNP, lncRNA:CR46102, Nf1, E(spl)m3-HLH, Lerp, spz, CG18766, lncRNA:CR46085, tau, Gycalpha99B, CG7582, pogo{}1454, cindr, CG12071,
PNPase, Gprk2, 1360{}1619, INE-1{}5919, CG43867, br, Adar, arm, east, csw, CG14053, CG14050, CG2841, lncRNA:CR34335, lncRNA:CR32773, Ptp4E, CanB, CG15894, 1360{}76, mahe, CG2258, CG43347, Myo10A, CG1737, CG42258,
hep, CG1640, CG12708, HUWE1, goe, raskol, Socs16D, 1360{}154, CG42450, e(y)3, meso18E, lncRNA:CR44889, CG12531, al, CG5080, IntS14, dpy, CG7102, CG8353, CG13101, Ggamma30A, Aldh, Mco1, Nckx30C, yip2,
kek2, lncRNA:CR43314, B4, kuz, CG15269, CycE, asRNA:CR44866, Ca-Ma2d, beat-IIIb, S2{}449, spir, vari, 1360{}483, Lamp1, 1360{}504, 1360{}1804, 1360{}1807, Inos, CG2065, slv, sut1, pogo{}781, blo, flz, CG13743,
mir-14, FBtr0472715_df_nrg, Nt5c, Not1, PCB, lncRNA:CR44299, CG13204, Sod3, Cam, lncRNA:CR43900, Kdm4B, Arc1, aPKC, bdg, CG46491, insb, NT5E-2, HPS4, sano, par-1, hbn, Ip6k, lncRNA:CR44760, CG43795, Sox14,
CG3860, lncRNA:CR46249, CG3386, Usp10, Glut1, trio, tfc, rho, dar1, nab, CG1273, DopEcR, Blimp-1, Tnpo, CG14830, ltl, Idh, GstO3, nwk, Rdl, CG42268, lncRNA:CR45407, Mocs1, lncRNA:CR44715, lncRNA:CR44717,
rols, CG9760, aos, Baldspot, Nrt, CG5535, lncRNA:CR45393, CG13698, lncRNA:CR45938, gogo, Spn77Ba, asRNA:CR43875, CG12581, Jhbp3, lncRNA:CR44334, CG17816, ArgRS-m, Pif1B, Pif1A, ScsbetaA, Teh1, CG46467, CG12814, jumu, asRNA:CR44018,
Skel, CG7966, CG9813, CG8870, CG14853, CG14855, btsz, CG42404, Nagk, AOX3, ss, asRNA:PS4, lncRNA:CR45223, Scsalpha2, psidin, Calx, CG31176, CG4374, sba, GluProRS, twin, cav, CG13631, asRNA:CR44321, btz,
ALiX, CG34353, WASp, Bicra, stg, Obp99b, Gnpnat, H{}1456, 5-HT7, CR43361, mGluR, 1360{}1546, CG11382, Nmdar2, CG2865, CG2930, yin, cib, Proc-R, Act5C, Grip, CG34417, Tirant{}73, CG14441, CHES-1-like,
jockey{}80, UbcE2H, Idgf4, Hk, PPP4R2r, lncRNA:CR44524, asRNA:CR44962, Sclp, Tis11, fne, Set2, Pdcd4, asRNA:CR44429, CG9281, CG15601, Septin4, RSG7, Fim, CG6867, Frq1, lncRNA:CR43492, zld, run, shakB, Quasimodo{}189,
1360{}190, Rt1c{}191, Rt1c{}192, Mnr, lncRNA:CR45500, Cr1a{}228, Quasimodo{}2026, 1360{}4349, Pkg21D, lncRNA:CR44912, Bacc, Pgk, ft, CG14042, SP555, qtc, dsf, meng, CG14535, INE-1{}5672, tRNA:Lys-TTT-1-1, Naglu, jp, obst-B, CG34367,
CG16854, cana, CG42784, CG43850, CG46308, bgm, CG43333, wwk, sna, CadN, Ptp36E, CG10211, MESR3, CG17544, CG16798, 1360{}502, gypsy12{}4868, 1360{}517, 1360{}5473, INE-1{}6125, CG43366, Ptr, copia{}2250, lncRNA:CR46075, esn,
lncRNA:CR45267, Pabp2, Np, asRNA:CR44293, COX7C, metro, lncRNA:CR43907, exp, otk2, CG42700, vg, tRNA:Ile-AAT-1-3, mRpL53, CG33155, CG10151, kn, Agps, CG12853, Fs, 1360{}835, CG12964, CG8192, CG8249, Rho1, Lis-1,
Sema2a, CG6426, asRNA:CR45270, lncRNA:CR42736, GstE7, GstE11, CG43066, CG30154, sktl, insc, CG34115, tRNA:Gly-TCC-2-1, Vrp1, jbug, ken, lncRNA:CR44826, CG30419, Mmp1, Mid1, miple1, trh, CG13928, Dbx, sls, MEP-1,
Shab, CG32486, snRNA:U5:63BC, lama, CG46456, Uev1A, scny, GluRIA, CG13685, CG32032, GluRIB, UGP, dpr6, lncRNA:CR46004, lncRNA:CR46003, klu, CG32085, CG10646, vih, CG14118, CG32115, trn, Sox21b, sstn, CR43972,
CG16959, Tollo, CG44004, hid, snoRNA:Psi28S-2566, tey, lncRNA:CR32218, CG4074, CG4186, Tirant{}1073, mub, 1360{}1119, hopper{}1181, 1360{}6368, cpx, Osi6, CRAT, Antp, CG46458, sas, asRNA:CR45909, alpha-Est7, lncRNA:CR46127, Elovl7, mtg,
Aduk, pasi2, CAH7, knk, Ugt35C1, dpr4, CG4115, CG6225, CG8483, stumps, CG44094, Hsc70-4, Fbxl7, CCT3, CG7675, CG6184, slmb, CG17625, Gclm, orb, Cdc16, jar, nAChRbeta2, DZIP1, CG11069,
CG31121, fd96Ca, CG11857, mir-1000, FBtr0304486_df_nrg, FBtr0472816_df_nrg, CG6330, Ets98B, 1360{}PlexB[1481], Syt7, 1360{}1503, 1360{}Eph[1520], MED26, ac, sc, CG17778, spdi, 1360{}17, mir-2496, FBtr0304439_df_nrg, FBtr0304440_df_nrg, CG2924, lncRNA:CR45480, PsGEF, ovo,
CG15784, Vsx1, CG15765, CG4586, lncRNA:CR45533, Trxr1, sni, lncRNA:CR43836, Pits, CG32638, sncRNA:204, rdgB, l(1)G0469, gce, B-H1, upd1, CG6023, CG7058, asRNA:CR44841, CG7378, Mec2, GstT3, ebi, ds, lncRNA:CR43753,
eys, CG43707, smog, stai, Liprin-alpha, nrv2, Slob, Sema1a, Mtpalpha, IP3K1, Idua, Dlg5, CG17211, Vajk2, CG34106, beat-IIIa, lncRNA:CR45919, mir-124, FBtr0304299_df_nrg, FBtr0472730_df_nrg, Fas3, L2HGDH, CG10431, CG10165, spi,
blood{}468, CG9265, asRNA:CR44911, 1360{}548, FB{}2296, 1360{}6325, 1360{}676, Cr1a{}4412, Tsp42El, nec, Corin, LRR, CanB2, mir-4980, FBtr0309694_df_nrg, CG2915, Cyp6a14, 1360{}780, sns, Sec24AB, egr, pre-lola-G, CG7220, Drep3, jeb,
eIF3m, CG8323, phyl, igl, Strn-Mlck, asRNA:CR44375, swi2, Elk, lncRNA:CR45311, CG46388, wbl, Tab2, Fak, lncRNA:CR44628, side-VIII, lncRNA:CR44648, HmgZ, lncRNA:CR44749, mei-S332, fd59A, CG9815, CG5504, speck, lncRNA:CR44810, lncRNA:CR45378,
Hipk, lncRNA:CR43334, emc, 1360{}906, Gk2, zormin, CG15879, CG5707, Mrtf, MnM, Girdin, CG14968, CG46320, sfl, bin, Sh3beta, Cds, Tsp66E, mfr, CG3408, Prps, NijA, FoxK, CG10713, CG10089,
CG10710, HGTX, CG13055, CG18265, Nedd4, AstC-R1, eRF1, knrl, CG32432, CG43219, mael, lncRNA:CR45659, CG33170, 1360{}3897, 1360{}6360, 1360{}6425, CG32944, 5-HT2A, INE-1{}4438, CG14657, CG14669, kat-60L1, grn, Kcmf1, lncRNA:CR45054,
Nuak, hth, pug, SdhC, Tctp, Dm88{}lncRNA:alphagamma-element:CR32865[1311], invader1{}1658, CG14395, Task6, lncRNA:CR43641, Cad88C, dpr9, Glys, CG6118, srp, Mhcl, CG8925, Zip89B, lncRNA:iab8, CG18622, eIF1A, Gfrl, lncRNA:CR44400, tRNA:Thr-CGT-1-2, tRNA:Thr-CGT-1-1,
CG5376, slo, lncRNA:CR45650, TTLL5, CG31510, CG10559, CG5455, beat-VII, TwdlT, CG14257, Mlc1, CG34354, lncRNA:CR46078, Pkc98E, lncRNA:CR46110, neo, lncRNA:CR46113, tll, RhoGAP100F, 1360{}ci[1482], INE-1{}4158, 1360{}1558, 1360{}1561, G9a, CG3038,
CG17896, TRAM, DAAM, fs(1)N, ph-d, CG12496, CG32793, tRNA:Gln-TTG-2-1, CG5966, Efr, lncRNA:CR45539, CG12115, lncRNA:CR44016, CG15312, Ypel, lncRNA:CR43899, CG43740, CG9360, Pkcdelta, Tomosyn, CG15646, mmd, lncRNA:CR45527, Axs, CG6891,
asRNA:CR44512, tRNA:Arg-TCG-2-2, lncRNA:CR43493, INE-1{}3820, INE-1{}3821, 1360{}4350, CG17168, CG4133, cbt, Eaat2, CG5001, Wdr62, lncRNA:CR43821, mxt, Nepl4, nrv1, Nlg2, Hrb27C, BS{}321, mts, asRNA:CR44996, Spn28Dc, CG12560, C1GalTA, CG44153,
CG33695, spz4, Stalker2{}1791, prd, asRNA:CR44592, CG31760, beat-Ib, CG5888, lncRNA:CR45354, Cyt-c-p, Mhc, CG17928, lncRNA:CR31781, Sgt, mir-287, FBtr0304303_df_nrg, Oli, lncRNA:CR44410, lncRNA:let7C, Pde11, INE-1{}4448, tup, CG10237, CG34007, Nhe2,
invader1{}4851, 1360{}2312, F{}579, 1360{}6333, 1360{}6342, 1360{}6343, INE-1{}4316, 1360{}4546, INE-1{}4344, 1360{}4551, gypsy8{}5151, 1360{}1624, diver2{}3046, S{}2522, stw, Ugt50B3, Max{}2206, so, lncRNA:CR44203, HisT, dpn, CG30344, lncRNA:CR43651, RanBPM, Daao1,
arr, Cpr50Cb, RN-tre, Cyp317a1, lncRNA:CR44371, sli, Cdk4, Pgant9, Pkc53E, CG10939, Patronin, Orai, dpr13, CG30116, Pepck1, CG45087, Sik3, hrg, lncRNA:CR44506, Lrt, CG30389, nahoda, betaTub60D, Slik, ITP,
Fcp1, CG3511, Kr, p130CAS, Dic61B, Ptpmeg, MsR2, CG1299, tipE, Teh2, dyl, CG42540, CG13287, axed, lncRNA:CR45418, Dscam2, asRNA:CR45121, CG10657, Sap130, CG8745, hzg, CG11905, lncRNA:CR43870, INE-1{}3964, HB{}3970,
Crtc, sncRNA:641, CR45391, CG13699, 1360{}1044, Aldh7A1, CG14085, Shal, 17.6{}1063, cmpy, Eip78C, Rab26, lncRNA:CR45920, Jhbp6, lncRNA:CR43270, 1360{}1133, 1360{}1162, gypsy8{}5286, 1360{}6371, MP1, tub, 1360{}1201, transib3{}1202, Tc1-2{}4552, Neurochondrin,
CG8112, CG9839, pyd, side-VII, Ugt302K1, Ugt302E1, wkd, ems, Dop1R1, mir-2493, FBtr0304477_df_nrg, FBtr0304478_df_nrg, pxb, beat-IIb, HMS-Beagle{}4853, Vha100-2, GluClalpha, bon, H, CG5793, C15, lncRNA:CR44032, lncRNA:CR46056, Cyp6d4, Ctns,
CG4393, CG10164, beat-IV, Pisd, Atg6, Sec10, nAChRalpha1, nAChRalpha2, CycB3, CHKov2, E(spl)m8-HLH, Tl, side, Inx3, DIP-gamma, lncRNA:CR45669, FBtr0304463_df_nrg, Rsod, CG11317, faf, INE-1{}4157, INE-1{}4651, INE-1{}4653, 1360{}4770, NfI,
lncRNA:CR44023, INE-1{}5340, 1360{}6069, zfh2, 1360{}1530, 1360{}2816, 1360{}1536, Cr1a{}2833, INE-1{}5412, INE-1{}2903, Doc3{}Kif3C[1555], INE-1{}3973, 1360{}4077, 1360{}5480, vnd, futsch, CG14777, CG14778, Vinc, CG10804, CG10802, asRNA:CR45525, fz4, CG2256, Miga,
Lim1, e(r), fend, CG9689, CG43386, Klp10A, CG34348, mir-9370, FBtr0445463_df_nrg, FBtr0445464_df_nrg, Smr, Agpat1, CG1764, AMPdeam, CG45064, CG45065, hiw, ND-B18, Top1, acj6, CG9981, CG4301, f, ENGase, wupA

Transcription factor: Trl (Trithorax-like)
